Organism: Homo sapiens
Source: Harmonizome dataset GO Molecular Function Annotations
Set type: molecular function
Association: gene-molecular function associations from curated gene annotations
Measurement: association by literature curation

Genes (28):
- CASP3 (caspase 3)
- CDKN1A (cyclin dependent kinase inhibitor 1A)
- CDKN1B (cyclin dependent kinase inhibitor 1B)
- CDKN1C (cyclin dependent kinase inhibitor 1C)
- CDKN2A (cyclin dependent kinase inhibitor 2A)
- CDKN2B (cyclin dependent kinase inhibitor 2B)
- CDKN2C (cyclin dependent kinase inhibitor 2C)
- CDKN2D (cyclin dependent kinase inhibitor 2D)
- CIB1 (calcium and integrin binding 1)
- HEXIM1 (HEXIM P-TEFb complex subunit 1)
- HEXIM2 (HEXIM P-TEFb complex subunit 2)
- HSPB1 (heat shock protein family B (small) member 1)
- INCA1 (inhibitor of CDK, cyclin A1 interacting protein 1)
- KAT2B (lysine acetyltransferase 2B)
- MACROH2A1 (macroH2A.1 histone)
- PKIA (cAMP-dependent protein kinase inhibitor alpha)
- PKIB (cAMP-dependent protein kinase inhibitor beta)
- PKIG (cAMP-dependent protein kinase inhibitor gamma)
- PRKAG2 (protein kinase AMP-activated non-catalytic subunit gamma 2)
- PRKAR1A (protein kinase cAMP-dependent type I regulatory subunit alpha)
- PRKAR1B (protein kinase cAMP-dependent type I regulatory subunit beta)
- PRKAR2A (protein kinase cAMP-dependent type II regulatory subunit alpha)
- PRKAR2B (protein kinase cAMP-dependent type II regulatory subunit beta)
- SFN (stratifin)
- SPRED1 (sprouty related EVH1 domain containing 1)
- SPRED2 (sprouty related EVH1 domain containing 2)
- SPRY2 (sprouty RTK signaling antagonist 2)
- YWHAG (tyrosine 3-monooxygenase/tryptophan 5-monooxygenase activation protein gamma)

Gene set: protein serine/threonine kinase inhibitor activity
Stops, prevents or reduces the activity of a protein serine/threonine kinase. (Gene Ontology, GO_0030291)
Link: http://amigo.geneontology.org/amigo/term/GO:0030291
